GO term: titin binding
Species: Gallus gallus
Database: Gene Ontology annotations
Description: Binding to titin, any of a family of giant proteins found in striated and smooth muscle. In striated muscle, single titin molecules span half the sarcomere, with their N- and C-termini in the Z-disc and M-line, respectively.
Identifier: GO:0031432
Parent terms: is a cytoskeletal protein binding
Aspect: molecular function
Evidence codes: IBA biological aspect of ancestor; IEA electronic annotation; ISS sequence or structural similarity

Genes annotated directly (2):
- CAPN3 (calpain 3): enables, IEA; ISS
- TCAP (titin-cap): enables, IBA; IEA

Genes annotated directly: enables, IEA (5):
- ANKRD1 (ankyrin repeat domain 1)
- TRIM63 (tripartite motif containing 63)
- OBSCN (obscurin, cytoskeletal calmodulin and titin-interacting RhoGEF)
- CALM1 (calmodulin 1)
- ACTN2 (actinin alpha 2)
